microRNA set: UGCUUCC
Species: Mus musculus
Database: miEAA, miRBase Seed family mature

microRNAs (1):
mmu-miR-6943-3p
